# decreased susceptibility to parasitic infection

Organism: Mus musculus
Source: Mouse Genome Informatics, Mammalian Phenotype annotations of single-gene genotypes

reduced likelihood that an organism will develop ill effects from a parasitic infection or from components of or toxins produced by parasites

Genes whose perturbation gives this phenotype (38):
- Rnf123 (ring finger protein 123): Rnf123<em1Nmea>/Rnf123<em1Nmea> PMID:35063657; Rnf123<em2Nmea>/Rnf123<em2Nmea> PMID:35063657
- Ank1 (ankyrin 1, erythroid): Ank1<nb>/Ank1<nb> PMID:1832936; Ank1<nb>/Ank1<+> PMID:1832936; Ank1<Rbc2>/Ank1<+> PMID:19179303; 1 more
- Cd81 (CD81 antigen): Cd81<tm1Lvy>/Cd81<tm1Lvy> PMID:12483205
- Retnlb (resistin like beta): Retnlb<tm1Mer>/Retnlb<tm1Mer> PMID:18802073
- Spta1 (spectrin alpha, erythrocytic 1): Spta1<sph>/Spta1<sph> PMID:1832936
- Il4 (interleukin 4): Il4/Il13<tm3Anjm>/Il4/Il13<tm3Anjm> PMID:11745342
- Tlr2 (toll-like receptor 2): Tlr2<tm1Aki>/Tlr2<tm1Aki> PMID:17135446
- Bcl2a1a (B cell leukemia/lymphoma 2 related protein A1a): Bcl2a1a<tm1Prys>/Bcl2a1a<tm1Prys> PMID:11823517
- Il13ra1 (interleukin 13 receptor, alpha 1): Il13ra1<tm1Twy>/Y PMID:18066066
- Ifng (interferon gamma): Ifng<tm1Ts>/Ifng<tm1Ts> PMID:22723523; Ifng<tm1Ts>/Ifng<tm1Ts> PMID:9794653
- Aqp9 (aquaporin 9): Aqp9<tm1Nlsn>/Aqp9<tm1Nlsn> PMID:17636116
- Tnf (tumor necrosis factor): Lta/Tnf<tm1Eug>/Lta/Tnf<tm1Eug> PMID:9006341
- Vtcn1 (V-set domain containing T cell activation inhibitor 1): Vtcn1<tm1Mak>/Vtcn1<tm1Mak> PMID:16914726
- Pklr (pyruvate kinase liver and red blood cell): Pklr<char4>/Pklr<char4> PMID:14595440; Pklr<slc>/Pklr<slc> PMID:17466543
- H2 (histocompatibility-2, MHC): H2<d>/H2<d> PMID:16423048; H2<b>/H2<d> PMID:16423048
- Foxn1 (forkhead box N1): Foxn1<nu>/Foxn1<nu> PMID:9164958
- Fcgr2b (Fc receptor, IgG, low affinity IIb): Fcgr2b<tm1Ttk>/Fcgr2b<tm1Ttk> PMID:17435165
- Ciita (class II transactivator): Ciita<tm1Ccum>/Ciita<tm1Ccum> PMID:9164958
- Ccdc88b (coiled-coil domain containing 88B): Ccdc88b<m1Pgrs>/Ccdc88b<m1Pgrs> PMID:25403443
- B2m (beta-2 microglobulin): B2m<tm1Jae>/B2m<tm1Jae> PMID:9164958
- Sh2d1a (SH2 domain containing 1A): Sh2d1a<tm1Pls>/Sh2d1a<tm1Pls> PMID:15123745; Sh2d1a<tm1Cpt>/Sh2d1a<tm1Cpt> PMID:11323694; Sh2d1a<tm1Cpt>/Y PMID:11323694
- Lta (lymphotoxin A): Lta<tm1Tab>/Lta<tm1Tab> PMID:17456769; Lta/Tnf<tm1Eug>/Lta/Tnf<tm1Eug> PMID:9006341
- Rag2 (recombination activating gene 2): Rag2<tm1Fwa>/Rag2<tm1Fwa> PMID:9164958
- H2-Ab1 (histocompatibility 2, class II antigen A, beta 1): H2-Ab1<b-tm1Doi>/H2-Ab1<b-tm1Doi> PMID:9164958; H2-Ab1<bm12>/H2-Ab1<bm12> PMID:9627126
- Il6ra (interleukin 6 receptor, alpha): Il6ra<tm1.2Jcbr>/Il6ra<tm1.2Jcbr> PMID:22467660
- Ucp2 (uncoupling protein 2 (mitochondrial, proton carrier)): Ucp2<tm1Rcq>/Ucp2<tm1Rcq> PMID:11101840
- Mrc1 (mannose receptor, C type 1): Mrc1<tm1Mnz>/Mrc1<tm1Mnz> PMID:23319563
- Slamf6 (SLAM family member 6): Slamf6<tm1Dhow>/Slamf6<tm1Dhow> PMID:15879084
- Itgad (integrin, alpha D): Itgad<tm1.1Zimm>/Itgad<tm1.1Zimm> PMID:18097061
- Trim25 (tripartite motif-containing 25): Trim25<tm1Mura>/Trim25<tm1Mura> PMID:27721430
- Vdr (vitamin D (1,25-dihydroxyvitamin D3) receptor): Vdr<tm1Rge>/Vdr<tm1Rge> PMID:17551101
- Tlr9 (toll-like receptor 9): Tlr9<tm1Aki>/Tlr9<tm1Aki> PMID:17135446
- Il13 (interleukin 13): Il4/Il13<tm3Anjm>/Il4/Il13<tm3Anjm> PMID:11745342; Il13<tm2Anjm>/Il13<tm2Anjm> PMID:10679097
- Rtp4 (receptor transporter protein 4): Rtp4<em#Xzs>/Rtp4<em#Xzs> PMID:32709745
- Cd274 (CD274 antigen): Cd274<tm2Shr>/Cd274<tm2Shr> PMID:16358363
- Myd88 (myeloid differentiation primary response gene 88): Myd88<tm1Aki>/Myd88<tm1Aki> PMID:17135446
- Rel (Rel proto-oncogene, NFKB subunit): Rel<tm1Grd>/Rel<tm1Grd> PMID:9003785
- Usp15 (ubiquitin specific peptidase 15): Usp15<L749R>/Usp15<L749R> PMID:27721430

Further genes annotated to more specific terms (5):
- carmelo
- Nkg7 (natural killer cell group 7 sequence)
- Bpgm (2,3-bisphosphoglycerate mutase)
- Icam1 (intercellular adhesion molecule 1)
- Jak3 (Janus kinase 3)

Identifier: MP:0005026
Synonyms: decreased susceptibility to parasite infection; increased resistance to parasitic infection; reduced susceptibility to parasitic infection
Parent terms: is a decreased susceptibility to infection; is a abnormal susceptibility to parasitic infection
Child terms with annotated genes: decreased susceptibility to parasitic infection induced morbidity/mortality (16)
